increased hepatic hemangioma incidence
Mus musculus, Mouse Genome Informatics, Mammalian Phenotype annotations of single-gene genotypes

greater than the expected number of a benign tumor characterized by blood-filled spaces lined by benign endothelial cells in the liver, occurring in a specific population in a given time period

Identifier: MP:0002047
Synonyms: increased hepatic haemangioma incidence
Parent terms: is a increased hemangioma incidence; is a increased liver tumor incidence

Genes whose perturbation gives this phenotype (5):
- Tsc2 (TSC complex subunit 2): Tsc2<tm1Djk>/Tsc2<+> PMID:10491404; Tsc2<tm1Tno>/Tsc2<+> PMID:10096549
- Tsc1 (TSC complex subunit 1): Tsc1<tm1Chdl>/Tsc1<+> PMID:15888477; Tsc1<tm1.1Djk>/Tsc1<+> PMID:11875047; Tsc1<tm1Hin>/Tsc1<+> PMID:11438694
- Fbxo4 (F-box protein 4): Fbxo4<tm1.1Jadi>/Fbxo4<+> PMID:21911473; Fbxo4<tm1.1Jadi>/Fbxo4<tm1.1Jadi> PMID:21911473
- Gnmt (glycine N-methyltransferase): Gnmt<tm1Ymac>/Gnmt<tm1Ymac> PMID:19035462
- Vhl (von Hippel-Lindau tumor suppressor): Vhl<tm1.1Jae>/Vhl<+> PMID:11171994; Vhl<tm1Lss>/Vhl<tm1.1Lss> PMID:14500363; Vhl<tm1.1Lss>/Vhl<+> PMID:14500363
